GO0002819 regulation of adaptive immune response
Homo sapiens, miEAA, miRWalk GO mature

microRNAs (6):
- hsa-miR-146a-5p
- hsa-miR-21-5p
- hsa-miR-296-3p
- hsa-miR-383-5p
- hsa-miR-93-5p
- hsa-miR-98-5p
